# tRNA-intron lyase activity

Organism: Arabidopsis thaliana
Source: Gene Ontology annotations
Aspect: molecular function
Evidence codes: IBA biological aspect of ancestor; IEA electronic annotation

Catalysis of the reaction: pretRNA = a 3'-half-tRNA molecule with a 5'-OH end + a 5'-half-tRNA molecule with a 2',3'-cyclic phosphate end + an intron with a 2',3'-cyclic phosphate and a 5'-hydroxyl terminus.

Genes annotated directly (3):
- SEN2 (splicing endonuclease 2): enables, IEA; IBA
- AT3G45577 (tRNA-intron endonuclease): enables, IEA; IBA
- SEN1: enables, IEA; IBA

Identifier: GO:0000213
Synonyms: tRNA-intron endonuclease activity; tRNA-intron endoribonuclease activity
Parent terms: is a RNA endonuclease activity; is a tRNA-specific ribonuclease activity; is a phosphorus-oxygen lyase activity
